Gene set: Philadelphia Chromosome Negative Chronic Myelogenous Leukemia
Species: Homo sapiens
Database: Harmonizome dataset DisGeNET Gene-Disease Associations
Link: https://www.disgenet.org/browser/0/1/0/C0279549
Set type: disease
Association: gene-disease associations curated from genetic association studies
Measurement: genetic association by data aggregation from genome-wide association and other genetic association studies

Genes (7):
- LBR (lamin B receptor)
- JAK2 (Janus kinase 2)
- MTTP (microsomal triglyceride transfer protein)
- G6PD (glucose-6-phosphate dehydrogenase)
- ABL1 (ABL proto-oncogene 1, non-receptor tyrosine kinase)
- FANCB (FA complementation group B)
- BCR (BCR activator of RhoGEF and GTPase)
